Organism: Homo sapiens
Source: DSigDB
Evidence: text mining of abstracts

Genes named with it (19):
- CFB (complement factor B): PMID 23402346, 24847986, 24847976, 21557204, 23851320, 25076538
- OPTN (optineurin): PMID 21770169, 21770169, 20843633, 24964617, 22020770
- SLC25A16 (solute carrier family 25 member 16): PMID 21206048, 20823540, 22297989, 24637766, 22347624
- AAA1 (aortic aneurysm, familial abdominal 1): PMID 22033098, 22033088, 22033090, 22036977, 22036970
- PHETA1 (PH domain containing endocytic trafficking adaptor 1): PMID 23666031, 23683700, 21603272, 22315670, 23470442, 21388804
- TRAPPC9 (trafficking protein particle complex subunit 9): PMID 20138593, 20691448, 23584189, 20329549, 20334165, 24800938
- CYLD (CYLD lysine 63 deubiquitinase): PMID 22374644, 23877314, 20378122, 23901521, 20363071, 23060315
- ACIN1 (apoptotic chromatin condensation inducer 1): PMID 20441954, 20155740, 21106201, 22347624, 20196026
- PRSS3 (serine protease 3): PMID 21192023, 22062158, 22795950, 23454844, 23891912, 21125262
- AKR1B1 (aldo-keto reductase family 1 member B): PMID 22609978, 23354700, 22686835, 23686507, 23525226, 19932956
- DNER (delta/notch like EGF repeat containing): PMID 24392725, 21665511, 23906803, 21714100, 22548687
- SNRPB (small nuclear ribonucleoprotein polypeptides B and B1): PMID 21700310, 20633918, 23711347, 23504929, 24405059
- CXCR1 (C-X-C motif chemokine receptor 1): PMID 24454247, 23532948, 22734716, 23771175, 21875139, 20491487
- NDUFA5 (NADH:ubiquinone oxidoreductase subunit A5): PMID 20349450, 23462007, 22056439, 21570826, 20830563, 24740089
- HSD17B6 (hydroxysteroid 17-beta dehydrogenase 6): PMID 20621795, 21756530, 21167143, 21167143, 21167143
- BBS9 (Bardet-Biedl syndrome 9): PMID 23601291, 22689904, 21796929, 20655746, 23261823, 23891912
- DECR1 (2,4-dienoyl-CoA reductase 1): PMID 23354700, 23578856, 24740089, 21515780, 22983304, 24441158
- PI3 (peptidase inhibitor 3): PMID 23280981, 22124989, 23675185, 20209568, 21046787, 24508678
- HBB (hemoglobin subunit beta): PMID 21538919, 23894865, 21797707, 21077764, 21077764, 20059533

Compound: isopropanol
